microRNA set: fructose-bisphosphate aldolase activity (GO:0004332)
Species: Homo sapiens
Database: miEAA, GO Annotations indirect mature

microRNAs (203):
hsa-miR-103a-2-5p, hsa-miR-1179, hsa-miR-122-5p, hsa-miR-1225-3p, hsa-miR-1227-3p, hsa-miR-1233-5p, hsa-miR-1234-3p, hsa-miR-124-3p, hsa-miR-1244, hsa-miR-1251-5p, hsa-miR-125a-3p, hsa-miR-1260b, hsa-miR-1262, hsa-miR-1273h-5p, hsa-miR-1281, hsa-miR-129-1-3p, hsa-miR-129-2-3p, hsa-miR-1301-3p, hsa-miR-1304-3p, hsa-miR-133a-3p, hsa-miR-1470, hsa-miR-149-3p, hsa-miR-150-5p, hsa-miR-151a-5p, hsa-miR-151b,
hsa-miR-186-3p, hsa-miR-18a-3p, hsa-miR-1914-3p, hsa-miR-1915-3p, hsa-miR-193b-5p, hsa-miR-196b-5p, hsa-miR-197-3p, hsa-miR-1976, hsa-miR-200a-5p, hsa-miR-200b-5p, hsa-miR-202-5p, hsa-miR-2116-3p, hsa-miR-23b-3p, hsa-miR-24-3p, hsa-miR-27a-3p, hsa-miR-27b-3p, hsa-miR-30b-3p, hsa-miR-3134, hsa-miR-3145-5p, hsa-miR-3157-5p, hsa-miR-3184-5p, hsa-miR-324-3p, hsa-miR-324-5p, hsa-miR-335-5p, hsa-miR-3612,
hsa-miR-3615, hsa-miR-3622a-3p, hsa-miR-3622b-3p, hsa-miR-3622b-5p, hsa-miR-3663-5p, hsa-miR-3667-3p, hsa-miR-3689a-3p, hsa-miR-3689b-3p, hsa-miR-3689c, hsa-miR-374c-3p, hsa-miR-378a-3p, hsa-miR-378a-5p, hsa-miR-3925-3p, hsa-miR-3929, hsa-miR-3934-5p, hsa-miR-423-5p, hsa-miR-4252, hsa-miR-4279, hsa-miR-4281, hsa-miR-4283, hsa-miR-4284, hsa-miR-4290, hsa-miR-4318, hsa-miR-433-3p, hsa-miR-4443,
hsa-miR-4468, hsa-miR-4476, hsa-miR-4478, hsa-miR-4481, hsa-miR-4485-5p, hsa-miR-4524a-3p, hsa-miR-4534, hsa-miR-454-5p, hsa-miR-455-3p, hsa-miR-4639-3p, hsa-miR-4684-5p, hsa-miR-4687-5p, hsa-miR-4691-3p, hsa-miR-4693-5p, hsa-miR-4695-5p, hsa-miR-4701-3p, hsa-miR-4703-3p, hsa-miR-4722-3p, hsa-miR-4726-3p, hsa-miR-4727-5p, hsa-miR-4728-3p, hsa-miR-4728-5p, hsa-miR-4738-3p, hsa-miR-4745-5p, hsa-miR-4772-3p,
hsa-miR-4787-5p, hsa-miR-4797-5p, hsa-miR-483-3p, hsa-miR-493-3p, hsa-miR-498-5p, hsa-miR-5001-3p, hsa-miR-5007-5p, hsa-miR-5009-5p, hsa-miR-505-5p, hsa-miR-508-5p, hsa-miR-5089-5p, hsa-miR-510-3p, hsa-miR-513a-5p, hsa-miR-517-5p, hsa-miR-5193, hsa-miR-5194, hsa-miR-542-3p, hsa-miR-544a, hsa-miR-552-3p, hsa-miR-554, hsa-miR-5571-5p, hsa-miR-5682, hsa-miR-5690, hsa-miR-585-5p, hsa-miR-6069,
hsa-miR-6085, hsa-miR-6131, hsa-miR-615-3p, hsa-miR-6165, hsa-miR-619-5p, hsa-miR-622, hsa-miR-627-3p, hsa-miR-640, hsa-miR-645, hsa-miR-6499-3p, hsa-miR-650, hsa-miR-6506-5p, hsa-miR-6515-3p, hsa-miR-6516-5p, hsa-miR-653-5p, hsa-miR-661, hsa-miR-665, hsa-miR-668-5p, hsa-miR-6720-3p, hsa-miR-6727-3p, hsa-miR-6728-3p, hsa-miR-6734-3p, hsa-miR-6734-5p, hsa-miR-6736-5p, hsa-miR-6738-3p,
hsa-miR-6738-5p, hsa-miR-6747-3p, hsa-miR-6749-3p, hsa-miR-676-5p, hsa-miR-6764-5p, hsa-miR-6776-5p, hsa-miR-6777-3p, hsa-miR-6778-5p, hsa-miR-6779-3p, hsa-miR-6779-5p, hsa-miR-6780a-5p, hsa-miR-6785-5p, hsa-miR-6790-3p, hsa-miR-6791-3p, hsa-miR-6793-3p, hsa-miR-6794-3p, hsa-miR-6799-5p, hsa-miR-6805-5p, hsa-miR-6807-5p, hsa-miR-6812-3p, hsa-miR-6813-5p, hsa-miR-6821-3p, hsa-miR-6829-3p, hsa-miR-6836-3p, hsa-miR-6840-3p,
hsa-miR-6843-3p, hsa-miR-6845-3p, hsa-miR-6848-3p, hsa-miR-6850-3p, hsa-miR-6861-5p, hsa-miR-6869-5p, hsa-miR-6871-3p, hsa-miR-6876-5p, hsa-miR-6881-3p, hsa-miR-6883-3p, hsa-miR-6883-5p, hsa-miR-6890-3p, hsa-miR-7106-3p, hsa-miR-7106-5p, hsa-miR-7107-5p, hsa-miR-7110-3p, hsa-miR-7114-5p, hsa-miR-764, hsa-miR-7847-3p, hsa-miR-7977, hsa-miR-8058, hsa-miR-8082, hsa-miR-873-5p, hsa-miR-877-3p, hsa-miR-892a,
hsa-miR-92b-3p, hsa-miR-935, hsa-miR-942-5p
